Immunoglobulin A deficiency 2
Homo sapiens, Enrichr library Rare Diseases GeneRIF Gene Lists

Set type: genes associated with a disease
Resource: https://www.ncbi.nlm.nih.gov/gene/about-generif

Genes (53):
HNP1, IL6, TLR4, SYK, IDS, ICOS, TLR9, TLR2, PLCG2, C1GALT1, CD40, CD40LG, RNF168, TNFSF13, APOL1, PLAAT4, MBL2, C1GALT1C1, MECP2, HFE, IL2RA, HLA-DQA1, FUT2, CD14, MDK,
DEFA3, ABHD2, ST6GALNAC2, SCGB1A1, HLA-A, ITGB1, HLA-B, CD70, MSH5, ITGA1, RNF8, CORO1A, NHEJ1, HLA-DRB1, ITGA2, CD86, IGHA1, FCER1G, HLA-DQB1, C9, TNFRSF13B, CXCR4, AICDA, TNFSF13B, MYD88,
CD19, GP2, CTLA4
